# GOMF_L_AMINO_ACID_TRANSMEMBRANE_TRANSPORTER_ACTIVITY

Organism: Mus musculus
Source: MSigDB 2026.2.Mm, GO molecular function

L-amino acid transmembrane transporter activity

Members (71):
- AU018091 (expressed sequence AU018091)
- Ctns (cystinosis, nephropathic)
- Grik1 (glutamate receptor, ionotropic, kainate 1)
- Mfsd12 (major facilitator superfamily domain containing 12)
- Nat3 (N-acetyltransferase 3)
- Sfxn1 (sideroflexin 1)
- Sfxn3 (sideroflexin 3)
- Slc13a3 (solute carrier family 13 (sodium-dependent dicarboxylate transporter), member 3)
- Slc15a4 (solute carrier family 15, member 4)
- Slc16a10 (solute carrier family 16 (monocarboxylic acid transporters), member 10)
- Slc17a6 (solute carrier family 17 (sodium-dependent inorganic phosphate cotransporter), member 6)
- Slc17a7 (solute carrier family 17 (sodium-dependent inorganic phosphate cotransporter), member 7)
- Slc17a8 (solute carrier family 17 (sodium-dependent inorganic phosphate cotransporter), member 8)
- Slc1a1 (solute carrier family 1 (neuronal/epithelial high affinity glutamate transporter, system Xag), member 1)
- Slc1a2 (solute carrier family 1 (glial high affinity glutamate transporter), member 2)
- Slc1a3 (solute carrier family 1 (glial high affinity glutamate transporter), member 3)
- Slc1a4 (solute carrier family 1 (glutamate/neutral amino acid transporter), member 4)
- Slc1a5 (solute carrier family 1 (neutral amino acid transporter), member 5)
- Slc1a6 (solute carrier family 1 (high affinity aspartate/glutamate transporter), member 6)
- Slc1a7 (solute carrier family 1 (glutamate transporter), member 7)
- Slc22a2 (solute carrier family 22 (organic cation transporter), member 2)
- Slc25a12 (solute carrier family 25 (mitochondrial carrier, Aralar), member 12)
- Slc25a13 (solute carrier family 25 (mitochondrial carrier, adenine nucleotide translocator), member 13)
- Slc25a15 (solute carrier family 25 (mitochondrial carrier ornithine transporter), member 15)
- Slc25a18 (solute carrier family 25 (mitochondrial carrier), member 18)
- Slc25a2 (solute carrier family 25 (mitochondrial carrier, ornithine transporter) member 2)
- Slc25a22 (solute carrier family 25 (mitochondrial carrier, glutamate), member 22)
- Slc25a29 (solute carrier family 25 (mitochondrial carrier, palmitoylcarnitine transporter), member 29)
- Slc25a45 (solute carrier family 25, member 45)
- Slc36a1 (solute carrier family 36 (proton/amino acid symporter), member 1)
- Slc36a2 (solute carrier family 36 (proton/amino acid symporter), member 2)
- Slc36a3 (solute carrier family 36 (proton/amino acid symporter), member 3)
- Slc36a4 (solute carrier family 36 (proton/amino acid symporter), member 4)
- Slc38a1 (solute carrier family 38, member 1)
- Slc38a10 (solute carrier family 38, member 10)
- Slc38a11 (solute carrier family 38, member 11)
- Slc38a2 (solute carrier family 38, member 2)
- Slc38a3 (solute carrier family 38, member 3)
- Slc38a4 (solute carrier family 38, member 4)
- Slc38a5 (solute carrier family 38, member 5)
- Slc38a6 (solute carrier family 38, member 6)
- Slc38a7 (solute carrier family 38, member 7)
- Slc38a8 (solute carrier family 38, member 8)
- Slc38a9 (solute carrier family 38, member 9)
- Slc3a1 (solute carrier family 3, member 1)
- Slc3a2 (solute carrier family 3 (activators of dibasic and neutral amino acid transport), member 2)
- Slc43a1 (solute carrier family 43, member 1)
- Slc43a2 (solute carrier family 43, member 2)
- Slc47a1 (solute carrier family 47, member 1)
- Slc47a2 (solute carrier family 47, member 2)
- Slc66a1 (solute carrier family 66 member 1)
- Slc6a14 (solute carrier family 6 (neurotransmitter transporter), member 14)
- Slc6a15 (solute carrier family 6 (neurotransmitter transporter), member 15)
- Slc6a20a (solute carrier family 6 (neurotransmitter transporter), member 20A)
- Slc6a20b (solute carrier family 6 (neurotransmitter transporter), member 20B)
- Slc6a7 (solute carrier family 6 (neurotransmitter transporter, L-proline), member 7)
- Slc7a1 (solute carrier family 7 (cationic amino acid transporter, y+ system), member 1)
- Slc7a10 (solute carrier family 7 (cationic amino acid transporter, y+ system), member 10)
- Slc7a11 (solute carrier family 7 (cationic amino acid transporter, y+ system), member 11)
- Slc7a12 (solute carrier family 7 (cationic amino acid transporter, y+ system), member 12)
- Slc7a13 (solute carrier family 7, (cationic amino acid transporter, y+ system) member 13)
- Slc7a2 (solute carrier family 7 (cationic amino acid transporter, y+ system), member 2)
- Slc7a3 (solute carrier family 7 (cationic amino acid transporter, y+ system), member 3)
- Slc7a4 (solute carrier family 7 (cationic amino acid transporter, y+ system), member 4)
- Slc7a5 (solute carrier family 7 (cationic amino acid transporter, y+ system), member 5)
- Slc7a6 (solute carrier family 7 (cationic amino acid transporter, y+ system), member 6)
- Slc7a7 (solute carrier family 7 (cationic amino acid transporter, y+ system), member 7)
- Slc7a8 (solute carrier family 7 (cationic amino acid transporter, y+ system), member 8)
- Slc7a9 (solute carrier family 7 (cationic amino acid transporter, y+ system), member 9)
- Tmem44 (transmembrane protein 44)
- Ucp2 (uncoupling protein 2 (mitochondrial, proton carrier))

Exact source: GO:0015179
